acinar cell carcinoma
Homo sapiens, Harmonizome dataset DISEASES Text-mining Gene-Disease Association Evidence Scores

A carcinoma that has_material_basis_in abnormally proliferating cells, derives_from spindle cells and/or derives_from giant cells. (Human Disease Ontology, DOID_3025)

Set type: disease
Association: gene-disease associations from automated text-mining of biomedical literature
Measurement: association by text-mining

Genes (96):
ETV6 SYP ANO1 AFP RNPS1 KRT7 SAMD4B MAPK6 ENO2 CHGA TP53 PIP PPP1R13B MAML2 CEL LYZ ERBB2 PLAG1 MIB1 PGR PAX8 SPEN CLDN2 NTHL1 RNF43
KRT19 SMAD4 CLDN18 RBM15 FLOT2 OSGEP BCL10 SGTA BPIFA1 CELA1 CRTC1 SEMA3F MUC4 DES GMNN KRAS NTRK3 RBBP4 SDCBP GFAP KRT5 FLOT1 ESR1 HRAS SOX11
REG1A KITLG COL6A3 MTOR ADGRV1 LTF NRAS GAST KRT14 CASK SH3BP5 POLI CD68 NAPSA CTNNB1 EGFR RNASE1 ACCS MCM2 ARID1A SALL4 BMP6 BRCA1 CLDN3 CPN1
PALB2 EP300 IGFBP5 STAT5A ISL1 PTN FSCN3 BRCA2 PNLIP PLIN2 CLDN4 MCM7 FSCN2 LATS1 CELA3B GP6 TICAM2 SOX10 GP5 MMP11 PTEN
